# dacarbazine

Organism: Homo sapiens
Source: DSigDB
Evidence: PubChem bioassay activity

Targets (2):
- PAX8 (paired box 8): AC50_uM 5.34 uM
- CXCL8 (C-X-C motif chemokine ligand 8): Potency 74.978 uM
